increased autopod size
Rattus norvegicus, Rat Genome Database, Mammalian Phenotype annotations

larger than average size of the autopod

Identifier: MP:0020242
Synonyms: enlarged paws; increased paw size
Parent terms: is a abnormal autopod size

Genes whose perturbation gives this phenotype (1):
- Aire (autoimmune regulator): PMID:29959280
